glycoprotein catabolic process
Canis lupus familiaris, Gene Ontology annotations

The chemical reactions and pathways resulting in the breakdown of a glycoprotein, a protein that contains covalently bound glycose (i.e. monosaccharide) residues; the glycose occurs most commonly as oligosaccharide or fairly small polysaccharide but occasionally as monosaccharide.

Identifier: GO:0006516
Synonyms: glycoprotein breakdown; glycoprotein catabolism; glycoprotein degradation
Parent terms: is a glycoprotein metabolic process; is a protein catabolic process; is a carbohydrate derivative catabolic process
Child terms with annotated genes: proteoglycan catabolic process (16); elastin catabolic process (1); ubiquitin-dependent glycoprotein ERAD pathway (2)
Aspect: biological process
Evidence codes: IBA biological aspect of ancestor; IEA electronic annotation

Genes annotated directly (1):
- NGLY1 (N-glycanase 1): involved in, IEA; IBA

Genes annotated directly: involved in, IBA; IEA (5):
- FBXO2 (F-box protein 2)
- FBXO44 (F-box protein 44)
- FBXO6 (F-box protein 6)
- MANBA (mannosidase beta)
- NCCRP1 (NCCRP1, F-box associated domain containing)

Genes annotated directly: involved in, IEA (7):
- STT3B (STT3 oligosaccharyltransferase complex catalytic subunit B)
- FBXO17 (F-box protein 17)
- NEU2 (neuraminidase 2)
- NEU4 (neuraminidase 4)
- FBXO27 (F-box protein 27)
- GLB1 (galactosidase beta 1)
- EDEM3 (ER degradation enhancing alpha-mannosidase like protein 3)

Further genes annotated to more specific terms (17):
- ADAMTS12 (ADAM metallopeptidase with thrombospondin type 1 motif 12)
- ADAMTS20 (ADAM metallopeptidase with thrombospondin type 1 motif 20)
- ADAMTS4 (ADAM metallopeptidase with thrombospondin type 1 motif 4)
- CTSV (cathepsin V)
- EDEM2 (ER degradation enhancing alpha-mannosidase like protein 2)
- GALNS (galactosamine (N-acetyl)-6-sulfatase)
- GNS (glucosamine (N-acetyl)-6-sulfatase)
- GPC1 (glypican 1)
- GUSB (glucuronidase beta)
- HEXA (hexosaminidase subunit alpha)
- HEXB (hexosaminidase subunit beta)
- HGSNAT (heparan-alpha-glucosaminide N-acetyltransferase)
- HPSE (heparanase)
- HYAL4 (hyaluronidase 4)
- IDUA (alpha-L-iduronidase)
- NAGLU (N-acetyl-alpha-glucosaminidase)
- SGSH (N-sulfoglucosamine sulfohydrolase)
